Organism: Mus musculus
Source: Gene Ontology annotations
Aspect: biological process
Evidence codes: IEA electronic annotation; ISO sequence orthology

Genes annotated directly (5):
- Tsc2 (TSC complex subunit 2): involved in, ISO
- Nr1h3 (nuclear receptor subfamily 1, group H, member 3): involved in, IEA; ISO
- Cav1 (caveolin 1, caveolae protein): involved in, IEA; ISO
- Prom2 (prominin 2): involved in, IEA; ISO
- Nr1h2 (nuclear receptor subfamily 1, group H, member 2): involved in, ISO

Further genes annotated to more specific terms (1):
Stx1b

GO term: negative regulation of pinocytosis
Any process that stops, prevents, or reduces the frequency, rate or extent of pinocytosis. Pinocytosis is the process in which cells take in liquid material from their external environment; literally 'cell drinking'. Liquid is enclosed in vesicles, formed by invagination of the plasma membrane. These vesicles then move into the cell and pass their contents to endosomes.
Identifier: GO:0048550
Synonyms: down regulation of pinocytosis; down-regulation of pinocytosis; downregulation of pinocytosis
Parent terms: is a negative regulation of endocytosis; is a regulation of pinocytosis
Regulates: negatively regulates pinocytosis
Child terms with annotated genes: negative regulation of macropinocytosis (1)
